PMID29671355-Compound-9
Homo sapiens, DGIdb

Targets (4):
- HDAC1 (histone deacetylase 1): TTD
- HDAC2 (histone deacetylase 2): TTD
- HDAC3 (histone deacetylase 3): TTD
- HDAC6 (histone deacetylase 6): TTD
